Miscellaneous Substrates R-HSA-211958
Homo sapiens, Enrichr library Reactome 2022

Set type: genes taking part in a curated pathway
Resource: https://reactome.org/download-data

Genes (12):
CYP2S1, CYP2U1, CYP2W1, CYP3A43, CYP4A11, CYP4A22, CYP4B1, CYP4F11, CYP4F2, CYP4F22, CYP4F3, LOC107987479
